# Lymphoma small cleaved-cell diffuse

Organism: Homo sapiens
Source: Enrichr library Rare Diseases AutoRIF Gene Lists
Set type: genes associated with a disease
Resource: https://amp.pharm.mssm.edu/geneshot/

Genes (32):
CD2, PIP, CD5, CD1A, IL10, MYC, CDK4, KARS1, EFS, CD19, BCL6, CASP3, CDKN2A, IL1RN, MKI67, SRI, AGA, RB1, CBL, FAS, BCR, PTH, NODAL, CD22, CD37,
CD79A, BCL2, CDA, GAN, CD7, DRC1, CD4
